Sphingolipidosis
Homo sapiens, Enrichr library Rare Diseases GeneRIF ARCHS4 Predictions

Set type: genes associated with a disease
Resource: https://www.ncbi.nlm.nih.gov/gene/about-generif

Genes (200):
ABCD1, ABHD12, ABR, ACP2, ACP5, ACSL1, AMDHD2, AMPD3, ANXA11, APH1A, APLP2, ARAP1, ARHGAP31, ARHGEF10L, ARHGEF11, ARHGEF2, ARL8A, BCL3, C1QA, C1QC, C3AR1, C5AR1, CAPG, CAPZB, CCR1,
CCR5, CCRL2, CD14, CD163, CD4, CD68, CD81, CEBPB, CHMP4B, CLCN7, CMKLR1, CREG1, CSF1R, CTSA, CTSB, CTSD, CTSH, CTSL, CTSZ, CXCL16, CYBB, CYFIP1, CYP27A1, DPP7, DRAM1,
EHBP1L1, EHD1, EMILIN2, ENG, FAM20C, FCGRT, FLVCR2, FOLR2, FPR3, FTH1, FTL, FUCA1, FURIN, GAA, GAK, GM2A, GNAI2, GNS, GPR84, GRINA, GRN, HCK, HEXB, HMOX1, ICAM1,
IER3, IFI30, IFNGR2, IGF2R, IL13RA1, ISY1-RAB43, KIAA0930, LACTB, LAMP1, LASP1, LGALS9, LGMN, LHFPL2, LILRB2, LILRB4, LILRB5, LRP1, LRP10, MAN2B1, MAPKAPK2, METRNL, MGAT1, MINK1, MMP14, MMP19,
MMP9, MOB3C, MSC, MVP, MYO9B, NAGLU, NCF2, NFKB2, NINJ1, NPC2, NPL, NR1H3, NUCB1, OGFR, OSCAR, OSGIN1, PACSIN2, PFKFB3, PI4K2A, PIK3R5, PILRA, PKD2L1, PLA2G7, PLAUR, PLD3,
PLEKHM2, PLEKHO2, PLXND1, PNPLA6, PPARD, PRKCD, PSAP, RAB20, RAB35, RAB5C, RAB7B, RAPGEF1, RASSF4, RELB, RNASE1, RNF19B, RP11-295K3.1, RXRA, SBNO2, SDF4, SIGLEC1, SIGLEC9, SIRPA, SLAMF8, SLC15A3,
SLC16A3, SLC2A6, SLC36A1, SLC43A2, SLC49A3, SLCO2B1, SPHK1, SPI1, SPSB1, SQOR, SQSTM1, SRC, SRXN1, STAB1, STK40, TBC1D2, TCIRG1, TFE3, TGOLN2, TICAM1, TLN1, TLR2, TMBIM1, TMEM127, TMEM51,
TMEM63B, TNFAIP2, TNFRSF14, TNFRSF1A, TNFRSF1B, TNIP1, TNS3, TOM1, TPCN1, TPP1, TREM2, TRIM25, TSPAN4, TTYH3, TYMP, TYROBP, UNC93B1, USF2, VAC14, VASP, VSIG4, WDR81, ZC3H12A, ZDHHC5, ZNF710
